# atypical teratoid rhabdoid tumor

Organism: Saccharomyces cerevisiae S288C
Source: Alliance of Genome Resources disease annotations
Evidence codes: IEA electronic annotation

A brain cancer that is usually located in the brain, but can occur anywhere in the central nervous system.

Associated genes (2):
- SNF5 (Snf5p): implicated via orthology, IEA based on Smarcb1 (Mmu), Snr1 (Dme)
- SFH1 (Sfh1p): implicated via orthology, IEA based on Smarcb1 (Mmu), Snr1 (Dme)

Identifier: DOID:2129
Synonyms: ATRT; atypical teratoid/rhabdoid tumour; atypical teratoid tumor; rhabdoid tumor of the CNS; rhabdoid tumour of the CNS
Parent terms: is a brain cancer; is a teratoma; is a rhabdoid cancer
